Relations of Homo sapiens EMG1 in MSigDB transcription factor motif sets, through Pathway Commons

EMG1 has its expression controlled by ELK1; GABPA; GABPB1; GABPB2; HNF4A; LEF1; NR2F2; PITX2; PPARA; PPARG; YY1.